Disease: retinitis pigmentosa 48
Species: Homo sapiens
Database: Rat Genome Database disease ontology annotations
Description: A retinitis pigmentosa that has material basis in mutation in the GUCA1B gene on chromosome 6p21.1.
Identifier: DOID:0110382
Synonyms: RP48
Parent terms: is a retinitis pigmentosa
Evidence codes: IAGP association of genotype and phenotype

Genes annotated directly (1):
- GUCA1B (guanylate cyclase activator 1B): IAGP from OMIM; IAGP from ClinVar PMID:15452722; IAGP from ClinVar PMID:25741868
